Disease: Peters plus syndrome
Species: Homo sapiens
Database: Alliance of Genome Resources disease annotations
Description: A syndrome that is characterized by anterior chamber eye anomalies, short limbs with broad distal extremities, characteristic facial features, cleft lip/palate, and variable developmental delay/intellectual disability.
Identifier: DOID:0080201
Synonyms: Krause-Kivlin syndrome; Krause-Van Schooneveld-Kivlin syndrome; Peters anomaly-short limb dwarfism syndrome; Peters anomaly with short limb dwarfism
Parent terms: is a Peters anomaly; is a syndrome; is a Growth Disorders; is a Congenital Limb Deformities; is a cleft lip
Evidence codes: IAGP association of genotype and phenotype; IEA electronic annotation

Associated genes (1):
- B3GLCT (beta 3-glucosyltransferase): implicated, IAGP | implicated via orthology, IEA based on B3glct (Mmu)
